Organism: Homo sapiens
Source: Harmonizome dataset NURSA Protein Complexes
Set type: protein complex
Association: protein-protein complex associations by identification of protein in complex recovered using IP-MS
Measurement: protein complex by immuno-precipitation followed by mass spectrometry

Genes (124):
- DDX3Y (DEAD-box helicase 3 Y-linked)
- EHBP1L1 (EH domain binding protein 1 like 1)
- ACTG2 (actin gamma 2, smooth muscle)
- YWHAG (tyrosine 3-monooxygenase/tryptophan 5-monooxygenase activation protein gamma)
- HNRNPK (heterogeneous nuclear ribonucleoprotein K)
- PCMTD1 (protein-L-isoaspartate (D-aspartate) O-methyltransferase domain containing 1)
- YWHAE (tyrosine 3-monooxygenase/tryptophan 5-monooxygenase activation protein epsilon)
- TPI1 (triosephosphate isomerase 1)
- RRM2B (ribonucleotide reductase regulatory TP53 inducible subunit M2B)
- TKT (transketolase)
- TRIM21 (tripartite motif containing 21)
- NUDC (nuclear distribution C, dynein complex regulator)
- TCP1 (t-complex 1)
- HSPA6 (heat shock protein family A (Hsp70) member 6)
- CCT4 (chaperonin containing TCP1 subunit 4)
- KLHL13 (kelch like family member 13)
- TUBB3 (tubulin beta 3 class III)
- CCT6A (chaperonin containing TCP1 subunit 6A)
- YWHAZ (tyrosine 3-monooxygenase/tryptophan 5-monooxygenase activation protein zeta)
- HSPA2 (heat shock protein family A (Hsp70) member 2)
- ENO1 (enolase 1)
- CCT3 (chaperonin containing TCP1 subunit 3)
- UBA52 (ubiquitin A-52 residue ribosomal protein fusion product 1)
- IQGAP1 (IQ motif containing GTPase activating protein 1)
- IPO5 (importin 5)
- FAM184A (family with sequence similarity 184 member A)
- PCBP1 (poly(rC) binding protein 1)
- SCYL2 (SCY1 like pseudokinase 2)
- CNOT9 (CCR4-NOT transcription complex subunit 9)
- RPLP0 (ribosomal protein lateral stalk subunit P0)
- CLASP1 (cytoplasmic linker associated protein 1)
- TUBB7P (tubulin beta 7 pseudogene)
- TUBB4B (tubulin beta 4B class IVb)
- PSME3 (proteasome activator subunit 3)
- PRDX1 (peroxiredoxin 1)
- CDC42BPA (CDC42 binding protein kinase alpha)
- PHGDH (phosphoglycerate dehydrogenase)
- THRAP3 (thyroid hormone receptor associated protein 3)
- LDHA (lactate dehydrogenase A)
- ANXA1 (annexin A1)
- USO1 (USO1 vesicle transport factor)
- ST13 (ST13 Hsp70 interacting protein)
- DDIT4 (DNA damage inducible transcript 4)
- CCT8 (chaperonin containing TCP1 subunit 8)
- NIN (ninein)
- MAGED2 (MAGE family member D2)
- ANXA5 (annexin A5)
- CLIP2 (CAP-Gly domain containing linker protein 2)
- PKM (pyruvate kinase M1/2)
- DNM1L (dynamin 1L)
- HSPA1L (heat shock protein family A (Hsp70) member 1 like)
- TUBA3E (tubulin alpha 3e)
- CAPNS1 (calpain small subunit 1)
- CLASP2 (cytoplasmic linker associated protein 2)
- TUBB6 (tubulin beta 6 class V)
- WRNIP1 (WRN helicase interacting protein 1)
- HSPA8 (heat shock protein family A (Hsp70) member 8)
- ARHGEF17 (Rho guanine nucleotide exchange factor 17)
- RRN3 (RNA polymerase I transcription factor RRN3)
- ANXA2 (annexin A2)
- CNOT1 (CCR4-NOT transcription complex subunit 1)
- PCBP3 (poly(rC) binding protein 3)
- KIF11 (kinesin family member 11)
- RCOR1 (REST corepressor 1)
- PSMA5 (proteasome 20S subunit alpha 5)
- MOB1A (MOB kinase activator 1A)
- LDHB (lactate dehydrogenase B)
- CKAP5 (cytoskeleton associated protein 5)
- PCBP2 (poly(rC) binding protein 2)
- EIF4A3 (eukaryotic translation initiation factor 4A3)
- DIAPH3 (diaphanous related formin 3)
- VIM (vimentin)
- GAPDH (glyceraldehyde-3-phosphate dehydrogenase)
- ARHGEF2 (Rho/Rac guanine nucleotide exchange factor 2)
- EIF4A2 (eukaryotic translation initiation factor 4A2)
- EPRS1 (glutamyl-prolyl-tRNA synthetase 1)
- EEF1A2 (eukaryotic translation elongation factor 1 alpha 2)
- TPM3 (tropomyosin 3)
- CNOT3 (CCR4-NOT transcription complex subunit 3)
- EEF1A1 (eukaryotic translation elongation factor 1 alpha 1)
- PGAM4 (phosphoglycerate mutase family member 4)
- HSPA1B (heat shock protein family A (Hsp70) member 1B)
- HSPA5 (heat shock protein family A (Hsp70) member 5)
- UBA1 (ubiquitin like modifier activating enzyme 1)
- RRM2 (ribonucleotide reductase regulatory subunit M2)
- ADD1 (adducin 1)
- HSP90AA1 (heat shock protein 90 alpha family class A member 1)
- TUBB (tubulin beta class I)
- EEF2 (eukaryotic translation elongation factor 2)
- GPI (glucose-6-phosphate isomerase)
- SACK1D (scaffolding CK1 anchoring protein D)
- KNSTRN (kinetochore localized astrin (SPAG5) binding protein)
- CCT2 (chaperonin containing TCP1 subunit 2)
- FIGNL1 (fidgetin like 1)
- BICD2 (BICD cargo adaptor 2)
- PLIN3 (perilipin 3)
- XPO1 (exportin 1)
- PATL1 (PAT1 homolog 1, processing body mRNA decay factor)
- CNOT7 (CCR4-NOT transcription complex subunit 7)
- TUBA1C (tubulin alpha 1c)
- CLIP1 (CAP-Gly domain containing linker protein 1)
- HEATR5A (HEAT repeat containing 5A)
- DNM2 (dynamin 2)
- RACGAP1 (Rac GTPase activating protein 1)
- FNBP4 (formin binding protein 4)
- ACTG1 (actin gamma 1)
- KPNB1 (karyopherin subunit beta 1)
- KDM1A (lysine demethylase 1A)
- SHMT1 (serine hydroxymethyltransferase 1)
- PFKP (phosphofructokinase, platelet)
- HSP90AB1 (heat shock protein 90 alpha family class B member 1)
- HSPB1 (heat shock protein family B (small) member 1)
- TRIP13 (thyroid hormone receptor interactor 13)
- DDX17 (DEAD-box helicase 17)
- EIF4G1 (eukaryotic translation initiation factor 4 gamma 1)
- TANC1 (tetratricopeptide repeat, ankyrin repeat and coiled-coil containing 1)
- HNRNPU (heterogeneous nuclear ribonucleoprotein U)
- TUBB2A (tubulin beta 2A class IIa)
- CNOT10 (CCR4-NOT transcription complex subunit 10)
- SEC16A (SEC16 homolog A, endoplasmic reticulum export factor)
- AHNAK (AHNAK nucleoprotein)
- ALDOA (aldolase, fructose-bisphosphate A)
- ADD3 (adducin 3)
- CCAR2 (cell cycle and apoptosis regulator 2)

Gene set: BL3038 (ERBB4)
